Organism: Homo sapiens
Source: miEAA, miRTarBase mature

microRNAs (5):
hsa-miR-10b-5p, hsa-miR-16-5p, hsa-miR-186-5p, hsa-miR-615-3p, hsa-miR-99b-5p

microRNA set: CAMSAP3
